Organism: Rattus norvegicus
Source: miEAA, GO Annotations indirect mature

microRNAs (1):
- rno-miR-378a-3p

microRNA set: lactate dehydrogenase activity (GO:0004457)
